Therapeutic Target Database, patented-recorded target

Drugs by highest clinical status
Patented: Pyrazolo[4,3-c]pyridine derivative 2 (inhibitor)
Investigative: PMID24915291C31 (inhibitor); PMID24915291C38 (inhibitor)

Function: Plays a redundant role to ITK in regulation of the adaptive immune response. Regulates the development, function and differentiation of conventional T-cells and nonconventional NKT-cells. Required for TCR-dependent IL2 gene induction. Phosphorylates DOK1, one CD28-specific substrate, and contributes to CD28-signaling. Mediates signals that negatively regulate IL2RA expression induced by TCR cross-linking. Plays a redundant role to BTK in BCR-signaling for B-cell development and activation, especially by phosphorylating STAP1, a BCR-signaling protein. Required in mast cells for efficient cytokine production. Involved in both growth and differentiation mechanisms of myeloid cells through activation by the granulocyte colony-stimulating factor CSF3, a critical cytokine to promoting the growth, differentiation, and functional activation of myeloid cells. Participates in platelet signaling downstream of integrin activation. Cooperates with JAK2 through reciprocal phosphorylation to mediate cytokine-driven activation of FOS transcription. GRB10, a negative modifier of the FOS activation pathway, is another substrate of TEC. TEC is involved in G protein-coupled receptor- and integrin-mediated signalings in blood platelets. Plays a role in hepatocyte proliferation and liver regeneration and is involved in HGF-induced ERK signaling pathway. TEC regulates also FGF2 unconventional secretion (endoplasmic reticulum (ER)/Golgi-independent mechanism) under various physiological conditions through phosphorylation of FGF2 'Tyr-215'. May also be involved in the regulation of osteoclast differentiation. Non-receptor tyrosine kinase that contributes to signaling from many receptors and participates as a signal transducer in multiple downstream pathways, including regulation of the actin cytoskeleton.
EC number: EC 2.7.10.2
Class: Kinase
Synonyms: Tec protein tyrosine kinase
Gene: TEC
Target: Tyrosine-protein kinase Tec (PSCTK4)
